Organism: Mus musculus
Source: Gene Ontology annotations
Aspect: molecular function
Evidence codes: EXP inferred from experiment; IBA biological aspect of ancestor; IEA electronic annotation; ISO sequence orthology

Genes annotated directly (1):
- Nit2 (nitrilase family, member 2): enables, EXP PMID:19596042; EXP PMID:28373563; IEA; IBA; 1 more

GO term: omega-amidase activity
Catalysis of the reaction: a monoamide of a dicarboxylic acid + H2O = a dicarboxylate + NH4+. Substrates include 2-oxosuccinamate and 2-oxoglutaramate, which get converted to oxaloacetate and 2-oxoglutarate, respectively.
Identifier: GO:0050152
Synonyms: w-amidase activity
Parent terms: is a hydrolase activity, acting on carbon-nitrogen (but not peptide) bonds, in linear amides
Child terms with annotated genes: 2-oxoglutaramate amidase activity (1)
